Organism: Homo sapiens
Source: Gene Ontology annotations
Aspect: biological process
Evidence codes: IEA electronic annotation

Genes annotated directly (1):
- F7 (coagulation factor VII): involved in, IEA

GO term: response to astaxanthin
Any process that results in a change in state or activity of a cell or an organism (in terms of movement, secretion, enzyme production, gene expression, etc.) as a result of an astaxanthin stimulus.
Identifier: GO:1905217
Synonyms: response to (3S,3'S)-3,3'-dihydroxy-beta,beta-carotene-4,4'-dione
Parent terms: is a response to lipid
